cellular response to 3,3',5-triiodo-L-thyronine
Mus musculus, Gene Ontology annotations

Any process that results in a change in state or activity of a cell (in terms of movement, secretion, enzyme production, gene expression, etc.) as a result of a 3,3',5-triiodo-L-thyronine stimulus.

Identifier: GO:1905243
Synonyms: cellular response to Liothyronin; cellular response to Liothyronine; cellular response to Liothyroninum
Parent terms: is a cellular response to amino acid stimulus; is a cellular response to nitrogen compound; is a cellular response to oxygen-containing compound; is a response to 3,3',5-triiodo-L-thyronine
Aspect: biological process
Evidence codes: IEA electronic annotation; ISO sequence orthology

Genes annotated directly (1):
- Six1 (sine oculis-related homeobox 1): involved in, ISO; IEA
